Set: SOX18 human tf ARCHS4 coexpression
Species: Homo sapiens
Database: Enrichr library ARCHS4 TFs Coexp
Set type: genes whose expression correlates most with the named gene across public RNA-seq samples
Resource: http://amp.pharm.mssm.edu/archs4

Genes (299):
LRP5, BMX, LAMA5, RAMP2, RP11-365D23.4, CTD-2135J3.4, RGS3, CIDEA, SORBS3, CTC-308K20.3, MCAM, DAB2IP, TM4SF18, CENPB, MAFK, HSPA12B, HTRA1, ADGRL4, TMEM184B, CLDN14, MYL12BP1, CDC42BPB, GPIHBP1, BCAR1, GDPD5,
GAS2L1, CCN2, CRIM1, CLEC3B, RRAS, CD300LG, PECAM1, FXYD1, PLVAP, ITM2A, ECSCR, PLEKHG5, SOX7, SAMD1, RP11-11M20.2, SORBS1, C1QTNF5, STK25, ROBO4, FHL1, TNS1, RPS27P20, MYL2, FOXC2, SCGB1D2,
PKN3, INF2, HSPG2, PTPRB, HRC, MEDAG, MAP3K6, LYVE1, EXOC3L1, NDST1, CYP51A1P3, DEPP1, SCARA5, DOCK9, ERG, BOK, RAPGEF3, APOLD1, UCN, CLDN5, RGCC, ARVCF, SEMA3G, EIF5AL1, PROCR,
COL4A1, BMP6, NPR1, MGLL, FMOD, PXDC1, BTNL9, TEK, LDLRAD2, CDH5, NOTCH4, TAOK2, RETSAT, PEAR1, SLC2A4RG, HSPB7, TSPAN9, PCOLCE2, S100A1, ADAM15, SELENON, HDAC7, APCDD1, EPHB4, C14orf180,
CHRDL1, SYNPO, JAG2, DOCK6, PTP4A3, EFEMP1, TINAGL1, PALM2AKAP2, RSBN1, CTD-3148I10.9, NOS3, CIDEC, ITGA5, LTBP4, EMCN, PLSCR4, HTRA3, TRIM8, ADIPOQ, MAP3K11, H6PD, VWFP1, AC073465.3, SLCO2A1, CLEC14A,
SMOC2, KIF1C, TGFBR2, HRCT1, CRIP2, CALCRL, IRX6, AQP1, SOD3, PCDH12, CNOT12, RP11-332O19.2, CYGB, AVPR2, DLL4, RETREG1, TNS2, FLT4, SPTBN1, FAM89A, CDC42EP1, CASKIN2, COL18A1, GPER1, HECW2,
CCL14, RP11-305B6.1, DMPK, CYB5R3, AC007229.3, RP11-438P9.2, PLXNA2, IGFBP7, ARHGAP29, COX7A1, VASH1, EHD2, ACKR1, CAVIN1, RPL38, LTBP2, ARHGEF17, CAV1, MMRN1, PLAC9, DIPK2B, RHOB, GJA4, NEURL1B, TLNRD1,
RHOJ, FAM43A, TCF15, PLXND1, MYZAP, MMP28, HTR1B, MYCT1, RASIP1, ADGRF5, N4BP3, ANKRD34B, LEP, FBLIM1, GPD1, PPP1R13B, LRRC32, EPAS1, NUCB1, ESM1, JCAD, CKMT2, ITGA7, EDN1, ADIRF,
APLN, CD34, ARHGEF15, ZCCHC24, ECE1, FZD4, PLIN1, GNG11, PDZD2, PRKACA, SHE, C20orf204, LDHD, NTN4, BGN, NFIC, MXD4, ADCY4, KANK3, NFE2L1, C1QTNF1, BCL6B, CD93, EGFL7, ESAM,
AQP7, NID1, PALMD, PIEZO1, TRARG1, ZDHHC8, ARHGAP31, AOC3, LAMA4, ACVRL1, PCDH1, PTPRM, RPS6KA2, MTUS1, CLIC5, ANGPTL2, COL15A1, HSPB6, CAV2, TCAP, ENG, APLNR, PDGFRL, LAMB2, CD151,
CHST7, KDR, FLT1, AFAP1L1, DCHS1, C1orf115, PTPN23, SMTN, COL4A2, COX6A1P3, EHD4, FGD5, PGF, C2CD4B, LAMB1, TNXB, TIE1, CRTAC1, ADGRA2, GASK1B, MYO1C, PALD1, PLIN4, LIPE, SASH1,
VWA1, RIPOR1, AC255361.1, CCM2L, AGPAT2, PNPLA2, WWTR1, JUN, RAMP3, TSPAN15, SHANK3, PDGFB, SEMA3F, HYAL2, CTD-2410N18.1, USP17L23, ALDH2, MTND1P22, SOX17, DLC1, AL513122.2, MMRN2, NHERF2, HHIP
